GO term: positive regulation of protein secretion
Species: Dictyostelium discoideum
Database: Gene Ontology annotations
Description: Any process that activates or increases the frequency, rate or extent of the controlled release of a protein from a cell.
Identifier: GO:0050714
Synonyms: up regulation of protein secretion; up-regulation of protein secretion; upregulation of protein secretion
Parent terms: is a regulation of protein secretion; is a positive regulation of protein transport; is a positive regulation of secretion by cell
Regulates: positively regulates protein secretion
Aspect: biological process
Evidence codes: IMP mutant phenotype

Genes annotated directly (1):
- cln3 (Batten's disease protein Cln3 family protein): acts upstream of or within, IMP (has input csbA; has input psiM; has input cmfA) PMID:28365442
